# organic anion transport (GO:0015711)

Organism: Caenorhabditis elegans
Source: WormEnrichr library GO Biological Process AutoRIF Predicted zscore
Set type: genes predicted for the term from their co-expression with genes already linked to it

Genes (200):
bam-2, K05F1.6, flp-1, soc-2, nep-11, unc-58, K02F2.5, unc-36, arcp-1, mec-18, npr-28, sbt-1, tax-6, W05H12.1, tmem-132, unc-2, tig-2, lec-3, mec-7, hif-1, unc-13, nrx-1, cutl-15, inx-1, VM106R.1,
lin-18, madd-4, rbf-1, ncx-4, C26D10.6, syd-1, nlp-99, DH11.5, dlk-1, ZC581.9, lgc-56, F32B5.7, frpr-9, abts-3, tbc-7, dop-3, gpcp-1, acr-2, egl-36, sipa-1, kcnl-1, unc-17, pde-1, glr-5, T27A10.2,
seb-3, dyn-1, unc-104, rpy-1, tmc-1, lgc-39, unc-41, mfsd-6, lgc-38, H11E01.3, pgal-1, nlp-14, slo-2, kin-29, slo-1, frm-8, unc-18, npr-16, npr-18, mec-9, kcc-2, Y9C2UA.1, cpna-5, unc-79, dop-5,
kin-1, glr-1, clip-1, jip-1, snt-1, pdfr-1, rhgf-1, T12A7.2, nrsn-1, cka-2, cab-1, R13H4.5, unc-46, tpan-1, sphr-1, kcnl-3, nhr-1, lgc-4, lgc-58, egl-21, ilcr-1, kvs-2, marc-5, nep-26, gbb-2,
zyx-1, cah-2, ida-1, H10E21.5, tsp-7, tag-180, ser-2, dop-2, tyra-3, F43C9.2, twk-17, snn-1, tom-1, dmsr-8, lite-1, lge-1, F28E10.1, ZC443.4, T28D6.4, F20D6.8, cest-19, apt-9, pdf-1, pitp-1, unc-7,
cal-4, saeg-1, camt-1, rab-3, prhg-1, K09E4.4, sol-1, Y106G6G.2, unc-14, unc-49, C06E7.2, cmk-1, cha-1, acy-1, nlp-21, tpa-1, sto-2, kin-2, snt-4, exp-2, cdka-1, shk-1, clh-2, aex-3, lev-10,
lim-9, flp-19, klp-4, unc-80, F10E7.9, nep-21, W02C12.2, lron-5, unc-43, oig-5, srsy-2, snet-1, shl-1, acr-12, ZK265.7, F54G2.1, unc-10, gpr-158, ceh-18, T13H5.1, Y73F8A.5, flp-9, egl-8, npr-29, shw-1,
qui-1, ccb-1, pept-3, tbc-16, gar-2, glc-3, mec-1, nssp-70, npr-2, mpz-1, unc-1, exc-7, pde-4, pghm-1, dgk-5, pll-1, F21D12.3, jnk-1, unc-9, twk-43, T28D6.5, plc-1, rgs-6, sad-1, trk-1
